Organism: Gallus gallus
Source: miRDB v6.0
Method: targets predicted by MirTarget, scored from 50 to 100; a score above 80 is most likely real

Predicted targets, score 80 to 90 (24):
ZNRF3, COMMD6, ABLIM3, RGNL, SLIT3, EPN2, NEDD9, CDC27, PACSIN1, SNX19, TSSC4, NCOA6, LRRTM1, LGI1, RAB9B, MCTP2, PAX5, LSM4, SPECC1L, CD99, MARCHF8, YPEL2, GPR35, FANCL

Predicted targets, score 90 to 100 (2):
- IDUA (iduronidase, alpha-L-)
- INSIG1 (insulin induced gene 1)

Transcript models since retired from RefSeq, score 80 or more (47):
- XM_003641007
- XM_004937722
- XM_004937723
- XM_004937725
- XM_004937731
- XM_004940290
- XM_004940617
- XM_004944858
- XM_004944861
- XM_004945538
- XM_015275474
- XM_015275613
- XM_015275614
- XM_015275687
- XM_015278388
- XM_015284930
- XM_015285994
- XM_015286594
- XM_015286599
- XM_015288379
- XM_015288380
- XM_015288381
- XM_015288382
- XM_015288384
- XM_015288602
- XM_015288794
- XM_015288799
- XM_015288805
- XM_015288813
- XM_015288961
- XM_015292638
- XM_015293688
- XM_015293689
- XM_015293690
- XM_015293691
- XM_015293692
- XM_015293693
- XM_015295784
- XM_015295785
- XM_015296239
- XM_015296374
- XM_015296375
- XM_015296733
- XM_015299329
- XM_414527
- XM_415120
- XM_420182

microRNA: gga-miR-6700-3p
